Disease: hypogonadotropic hypogonadism 20 with or without anosmia
Species: Mus musculus
Database: Alliance of Genome Resources disease annotations
Description: A hypogonadotropic hypogonadism that has material basis in heterozygous mutation in the FGF17 gene on chromosome 8p21, sometimes in association with mutations in other genes.
Identifier: DOID:0090082
Synonyms: FGF17-related disorder; HH20
Parent terms: is a autosomal dominant disease; is a hypogonadotropic hypogonadism; is a Olfaction Disorders
Evidence codes: IEA electronic annotation

Associated genes (1):
- Fgf17 (fibroblast growth factor 17): implicated via orthology, IEA based on FGF17 (Hsa)
